microRNA set: Gnpda1
Species: Mus musculus
Database: miEAA, miRTarBase mature

microRNAs (1):
- mmu-miR-223-3p
